Organism: Homo sapiens
Source: Enrichr
Each entry lists genes whose proteins contain a domain or belong to a family.

DEFB103B, DEFB103A, DEFB130A, DEFB130B, DEFB4B, DEFB1, DEFB4A (Defensin beta)
MELK, MARK1, MARK4, MARK3, MARK2 (KA1)
SSB, LARP1, LARP1B, LARP4B, LARP4, LARP7, LARP6 (La)
PSMC6, PSMC4, PSMC5, PSMC3, PSMC1 (Prot ATP ID OB)
ZNG1F, ZNG1E, ZNG1C, ZNG1B, ZNG1A (CobW C)
GNPTAB, DIP2A, DIP2B, DIP2C, DNMT1 (DMAP binding)
PDE10A, PDE2A, PDE6C, PDE5A, PDE6B, PDE6A, PDE11A (GAF)
CKMT2, CKM, CKMT1B, CKMT1A, CKB (ATP-gua Ptrans)
CKMT2, CKM, CKMT1B, CKMT1A, CKB (ATP-gua PtransN)
ATP6V1A, ATP5F1A, ATP5F1B, ATP6V1B1, ATP6V1B2 (ATP-synt ab)
ATP6V1A, ATP5F1A, ATP5F1B, ATP6V1B1, ATP6V1B2 (ATP-synt ab N)
PLCL1, PLCL2, ELMO1, ELMO2, ELMO3, PLCH2 (PH 12)
FUT7, POFUT3, FUT6, FUT9, POFUT4, FUT3, FUT5, FUT4 (Glyco tran 10 N)
ZCWPW2, MORC4, KDM1B, ZCWPW1, MORC2, MORC3, MORC1 (zf-CW)
GH2, CSH2, CSH1, PRL, CSHL1, GH1 (Hormone 1)
NFS1, PSAT1, MOCOS, KYNU, SCLY, AGXT (Aminotran 5)
AMY2A, AMY2B, AMY1A, AMY1B, AMY1C, GBE1 (Alpha-amylase C)
GUCY2D, GUCY1A2, GUCY2F, GUCY1B2, GUCY1A1, GUCY1B1 (HNOBA)
SMARCD1, SMARCD2, SMARCD3, MDM4, MDM2 (SWIB)
NOTCH3, NOTCH4, NOTCH1, GNPTAB, NOTCH2, PAPPA2 (Notch)
KDM5B, KDM5C, KDM5D, JARID2, KDM5A (zf-C5HC2)
TEPSIN, ENTHD1, CLINT1, EPN1, EPN2, EPN3 (ENTH)
WNK1, WNK2, WNK3, STK39, WNK4, OXSR1 (OSR1 C)
CHD9, CHD8, CHD7, SMARCA2, SMARCA4 (BRK)
SP110, AIRE, SP100, SP140, SP140L (HSR)
OAT, PHYKPL, AGXT2, ABAT, ETNPPL (Aminotran 3)
OXR1, NCOA7, LYSMD3, LYSMD2, LYSMD1 (LysM)
OXR1, NCOA7, TLDC2, MEAK7, TBC1D24, IFI44 (TLD)
B4GALT3, B4GALT4, B4GALT1, B4GALT2, B4GALT7, B4GALT5, B4GALT6 (Glyco transf 7N)
TIMM8B, TIMM9, TIMM8A, TIMM10B, TIMM13, TIMM10 (zf-Tim10 DDP)
AMY2A, AMY2B, AMY1A, AMY1B, AMY1C, GBE1, SLC3A1, SLC3A2 (Alpha-amylase)
RMND5A, RMND5B, GID8, MAEA, RANBP9, RANBP10 (CLTH)
PCSK2, PCSK1, FURIN, PCSK7, PCSK6, PCSK5, PCSK4 (S8 pro-domain)
PC, CAD, CPS1, PCCA, MCCC1, ACACB, ACACA (CPSase L D2)
SEC14L1, SEC14L5, TTPA, TTPAL, CLVS1, RLBP1, CLVS2 (CRAL TRIO N)
TOM1L2, GGA3, GGA2, TOM1L1, TOM1, GGA1 (GAT)
SPAM1, HYAL1, HYAL2, HYAL3, HYAL4 (Glyco hydro 56)
CDH4, CDH2, CDH1, CDH13, DSC1, DSC2, DSC3 (Cadherin pro)
RFPL4A, RFPL1, RFPL2, RFPL3, RFPL4AL1 (RDM)
LHPP, PGP, HDHD5, PDXP, HDHD2 (Hydrolase 6)

Collection: Pfam Domains 2019
